Set: MP:0003963 abnormal corticosterone level
Species: Mus musculus
Database: Enrichr library MGI Mammalian Phenotype 2017
Set type: genes associated with a phenotype

Genes (11):
- Lep (leptin)
- Crh (corticotropin releasing hormone)
- Nr5a1 (nuclear receptor subfamily 5, group A, member 1)
- Cyp11a1 (cytochrome P450, family 11, subfamily a, polypeptide 1)
- Acd (adrenocortical dysplasia)
- Slc18a2 (solute carrier family 18 (vesicular monoamine), member 2)
- Crhr1 (corticotropin releasing hormone receptor 1)
- Agtr2 (angiotensin II receptor, type 2)
- Hsd11b1 (hydroxysteroid 11-beta dehydrogenase 1)
- C12ORF10
- Chga (chromogranin A)
